# GO0052840 inositol diphosphate tetrakisphosphate diphosphatase activity

Organism: Homo sapiens
Source: miEAA, miRWalk GO mature

microRNAs (5):
- hsa-let-7a-5p
- hsa-let-7f-5p
- hsa-miR-16-5p
- hsa-miR-30c-5p
- hsa-miR-766-3p
